# Erythrocytes take up carbon dioxide and release oxygen

Organism: Rattus norvegicus
Source: Reactome, Enrichment Map gene sets
Note: members projected from human orthologs

Genes (12):
Aqp1, Ca1, Ca2, Ca4, Cyb5r1, Cyb5r2, Cyb5r4, Cyb5rl, Hba1, Hbb-b1, Rhag, Slc4a1

Identifier: 10185895
